Relations of Homo sapiens AP3S2 in MSigDB transcription factor motif sets, through Pathway Commons

AP3S2 has its expression controlled by GABPA; GABPB2.